Compound: risperidone
Species: Homo sapiens
Database: DSigDB
Evidence: ChEMBL activity

Targets (2):
- CYP2D6 (cytochrome P450 family 2 subfamily D member 6 (gene/pseudogene)): AC50 3162.28 nM; AC50 7943.28 nM; Potency 3162.3 nM; Potency 7943.3 nM
- DRD2 (dopamine receptor D2)
